# regulation of asymmetric cell division (GO:0009786)

Organism: Caenorhabditis elegans
Source: WormEnrichr library GO Biological Process GeneRIF
Set type: genes linked to the term through PubMed papers that mention both

Genes (47):
apr-1, bar-1, cdk-2, ceh-34, csnk-1, cul-2, cwn-1, cye-1, dnc-1, dpy-22, dsh-2, egl-19, erg-28, eya-1, fli-1, gpa-1, gpa-16, let-19, let-711, let-99, lin-17, lin-22, lin-32, mbk-2, mex-5,
mig-5, mir-71, mom-5, mrg-1, nmy-2, par-1, par-3, par-4, pop-1, ppk-1, pry-1, rab-5, ric-8, slo-1, slo-2, src-1, sys-1, tcc-1, tir-1, unc-2, wrm-1, zyg-11
